Transcription factor: LHX6 (LIM homeobox 6)
Species: Homo sapiens
Database: ChEA3 tissue library, circulatory
Content: genes co-expressed with the factor in samples of this tissue

Co-expressed genes (300):
CAVIN2, TCN2, ERG, VWF, TSPAN18, SMAD1, NHSL2, HOXA7, DYSF, MYO5C, ARRB1, CCM2L, FAM43A, MANSC1, SH3BP5, HOXA10, RHOJ, HOXD4, SHROOM2, NRARP, MAML3, FGD5, HOXA9, TMEM88, CCNJL,
RPSAP9, PECAM1, ARHGAP27, KIAA1671, FBXL7, CLEC14A, AC009336.19, ECSCR, EFCC1, CDH5, PRR29, SHE, TIPE1, HOXA11, HMGN2P15, DAB2IP, DMTN, JUP, HSPG2, VWFP1, PLXND1, C1orf226, THSD1, GPR143, ADCY4,
SLC45A3, SEMA6C, ARAP3, GDPD5, ARHGEF15, ZMYND8, HIP1, PIK3C2B, PBX2, SPNS2, FLI1, FAM78A, ZNF521, NPR1, TIE1, NRP2, MARCKSL1, CCDC88C, TSPAN14, PRXL2A, PRICKLE1, MAP3K11, GMPR, PIR, MED12,
ESAM, PRICKLE4, WFS1, SOX13, HOXB7, DIPK2B, ADAM15, VAMP5, WWC3, CTB-33G10.1, ARVCF, ICAM2, HHEX, RP11-83J16.1, SOX7, ARHGAP17, JCAD, HOXA6, NYNRIN, AC255361.1, NRROS, EEF1A1P8, DOCK6, OSBP2, ALDH1A2,
ROBO4, EPHB2, TRAF7, RNASE1, ZBED3, ADAMTS7P1, REC8, EIF4BP7, PROCR, SELENON, SH2D3C, RP11-12M9.3, FAM124B, MMRN2, MEX3A, NOS1AP, RANBP10, RP11-796G6.1, BEX4, RASIP1, HOXA2, TSPAN15, FIGNL2, CYP26A1, TMCC3,
CCDC178, GIMAP1, TSHZ1, CEP68, CMIP, CYYR1, MDK, SIPA1, HNRNPCP6, SKAP2, ELK3, TMEM255B, SNCA, CPPED1, EPHB4, RPSAP61, MAPRE2, NBEAL2, RAB15, PALMD, MED24, DCHS1, CASKIN2, USP51, LAP3P2,
INPP1, LATS2, CYRIA, RGS12, KDR, SEMA6B, CASP6, CFI, BEND7, SLC44A4, KCTD12, RPL7AP11, NFATC1, TGFBRAP1, FLT4, MTUS1, GNAI2, BMX, DACH1, GRAP, SUOX, EIF4A1P2, COL18A1, WASF2, USHBP1,
RP11-864I4.1, NINL, LIMD2, CD109, RPSAP17, BMP4, MID2, SMARCA4, ABI3, PHACTR4, TGM2, HNRNPA1P64, BCL6B, SLC25A29, CCNJ, ZMYM3, GPS2P1, PDGFB, SLC12A9, VWCE, ECE1, AP002381.2, EEF1A1P11, C17orf58, C1QTNF5,
TACSTD2, RPS4XP6, EEF1A1P7, PLCG1, S1PR1, GATA3, SLC29A1, TRIM47, SPAAR, MTMR9LP, RP11-1223D19.1, CLDN7, THEM6, ARHGAP31, ISL1, ODAD2, RP11-64K7.1, HOXA4, SH2B3, ZCCHC3, LRRC70, PRCP, DIPK1B, MYRIP, LYL1,
TAMALIN, AR, CTBP2, SCARF1, EPAS1, C1orf115, ADAMTS18, RPSAP4, NUP62, RPS3AP5, ST13P3, PROSER1, GATA2, CDH24, APLN, JAG2, TAOK2, EXOC6, RP11-745A24.2, SHROOM4, WWTR1, MFNG, EEF1GP5, BMF, ANKHD1-EIF4EBP3,
PRKCE, TMEM39B, EEF1A1P6, FOXO1, IGF2BP1, NOTCH4, NXN, CAPN11, PKMP1, MOV10, SLC5A10, ORAI2, CRACDL, LDLRAD3, GGA3, NOS3, ACE, TPST2, PPM1F, DYRK1B, MVB12B, RP11-133K1.1, ABHD17AP6, RP11-350E12.5, NAA40,
MAP3K3, MYLK2, TNFRSF10C, PRKD2, BTF3P5, INKA1, HYAL2, ELMO1, ANKRD33, DGLUCY, GPR162, CLEC1A, NR2F2, ZNF366, HIP1R, SCDP1, PRAG1, KLHL4, SEMA3F, RPL5P29, PLD2, EMCN, SOX4, CABLES1, DCAF7
